Gene set: Fetal Development-L2-Stomach-Myeloid Cells
Species: Homo sapiens
Database: Enrichr library Azimuth 2023
Set type: marker genes of a cell type
Resource: https://azimuth.hubmapconsortium.org/

Genes (9):
- CDCA4 (cell division cycle associated 4)
- GIPR (gastric inhibitory polypeptide receptor)
- HLA-DQA1 (major histocompatibility complex, class II, DQ alpha 1)
- HLA-DRA (major histocompatibility complex, class II, DR alpha)
- HLA-DRB5 (major histocompatibility complex, class II, DR beta 5)
- IDO1 (indoleamine 2,3-dioxygenase 1)
- RP11-15B24.5
- SRP19 (signal recognition particle 19)
- SUV39H2 (SUV39H2 histone lysine methyltransferase)
